# UDP-N-acetylgalactosamine diphosphorylase activity

Organism: Canis lupus familiaris
Source: Gene Ontology annotations
Aspect: molecular function
Evidence codes: IEA electronic annotation

Catalysis of the reaction: UTP + N-acetyl-alpha-D-galactosamine 1-phosphate = diphosphate + UDP-N-acetyl-D-galactosamine.

Genes annotated directly (1):
- UAP1 (UDP-N-acetylglucosamine pyrophosphorylase 1): enables, IEA

Identifier: GO:0052630
Synonyms: N-acetylgalactosamine 1-phosphate uridylyltransferase; N-acetylgalactosamine-1-phosphate uridyltransferase activity; UDP-acetylgalactosamine pyrophosphorylase activity; UDP-GalNAc pyrophosphorylase activity; UDP-N-acetylgalactosamine pyrophosphorylase activity; uridine diphosphate-N-acetylgalactosamine pyrophosphorylase activity
Parent terms: is a uridylyltransferase activity
